PMC4387713-supp Gad.255984.114 Table S5.xlsx-S5H-Up H3K27me3 NANOG KD-Unnamed 12
Homo sapiens, Enrichr library Rummagene signatures

Study: PMC4387713
Set type: gene sets mined from supplementary tables of open-access papers
Resource: https://rummagene.com/

Labelled up (1670):
ELFN1, FFAR1, CSMD1, WDR36, TYROBP, MAP9, GGTA1, WEE2, NLGN4Y, OPRM1, CTDSPL, WDR72, SLC27A3, HS3ST3A1, F13A1, AMTN, USP17L27, NAV2, IGLON5, MYO3B, IPO5, SYNE1, CFAP74, PRKCB, FGFR2,
KREMEN2, PRB3, PLEKHM3, ERCC4, GXYLT2, ESRRG, PRELID3B, TRIM64, SPHKAP, LDLRAD4, SCN5A, SPP1, TDRP, TMEM175, TRPM4, TMEM215, IL1R1, ADCY5, PDZRN4, GRM1, LRFN5, CCR2, GRIA2, SHOX2, SSX6P,
NPR3, VWA1, POU2F3, VIP, LRATD2, OTX2, DACH2, ECT2, FGD4, HS3ST5, RSU1, RGS21, TFAP2D, TRIM42, IL1RAPL2, NPY4R2, GSPT1, CEACAM5, CASZ1, OTOP3, GIPC2, VWA5B2, PLEKHA6, RFX6, BICDL1,
ABLIM2, CT45A3, GMPR, LILRA4, KCNIP1, ADGRE5, ZMAT4, PTPRK, ADGRG2, MTUS2, BDNF, GRHL3, VPS4B, RBFOX1, PTPRE, VN1R4, MICOS10-NBL1, CTNNA2, SP100, HMGN5, GJB5, PARM1, PRKAB1, GABBR2, ELMO2,
CLVS2, DSCAML1, POU5F1B, ACTRT2, BANK1, KIF2A, SQOR, PTPRT, ACSM2A, MAF, TMX4, SCGB2A2, LRP12, STIM2, SSX9P, CYP26B1, DPYSL2, ALPG, NRSN1, RHCG, PITRM1, SLC4A10, RET, SLC14A2, WIF1,
HTATIP2, FAM135A, VSX2, ENTREP1, CT45A1, CALB1, CALB2, HAO1, UNC13C, ARHGAP23, SDHB, APOB, NMNAT2, NOG, PID1, ZFPM2, NPS, CCDC43, FCGR3A, NOVA1, CLUH, SYT2, CALN1, CTNND2, CPB2,
NTNG1, HESX1, BPIFB4, NHLH2, CCDC39, TUBGCP5, SLC17A7, CHRM2, ACTC1, PDGFA, SIN3B, NOS2, GGTLC2, SSX2B, GNGT2, HEY2, HS6ST1, PRPS2, FAM86B2, SCART1, SLC6A9, GABRB1, ZIC1, ETNPPL, CNKSR2,
RAB40B, ALK, PPP1R36, TMEM144, RGS7, ARRDC4, SSTR1, ARR3, LUZP2, MEIOB, ZDHHC11, EVPL, TINAGL1, GOLGA7B, NBL1, ANO3, ANK2, SPACA3, CHRM3, FAM110B, ABHD5, SPRY3, RAB40AL, SLCO5A1, KIRREL1,
DMRTA2, CT45A5, IRAK4, DDX52, FSHB, SEC14L5, KIF26A, USP17L26, USP17L20, LILRA6, MECOM, PDK4, PHLDA1, RMP64, CYP26A1, CRACR2A, PRNP, PSG8, PRH2, PAH, ABI3BP, MTF2, TRIM51, USP31, KCNK9,
PPARD, METTL24, B3GALT2, FMOD, DLX6, JPH3, TMEM26, SOST, HNF1B, NXF2, LILRB2, CACNA1I, WDR41, SNX32, MAMDC2, GGA1, AGPAT3, DNER, VIT, ISM1, GSTO1, PLCH2, ZG16B, RRP15, MT2A,
ACE, SPIB, EDN1, CPEB1, ACTR3B, SEPTIN4, CAPZA2, ERN2, OR9A2, SPATA6, KCNV1, TPP2, BAIAP2L1, MAST1, CYP2B6, LBX2, B3GAT2, INSM1, CTAGE9, ARMH4, CD38, TREM2, KDM4C, UQCRFS1, NEK6,
RPS6KL1, SMAD7, SMPDL3B, HTR5A, CELF3, KNDC1, NETO2, TSHZ3, TTC4, PI16, CAND1, ELAC2, GALC, GALNT2, PLAUR, TMEM114, ELAVL4, TMEM266, OR1N1, EPHX3, EEA1, TTN, MASP2, GLP1R, CORO2A,
PUM3, PAPPA, RAP1GAP2, LIME1, OR4M2B, LILRA3, RCN1, TLE1, CCDC66, LILRA1, NEMF, RPL21, KLF17, LCE1E, KCNA4, CLDN9, TMEM151B, ADGRB2, TMPRSS2, ALG2, CHD6, MAGEA2, SSX5, CCDC85A, OR4C12,
ITLN1, UBAC1, RHOV, DNAAF11, BATF2, MKRN3, SNX29P2, STAMBPL1, DYNLT5, BDKRB2, HSPA4L, VSNL1, ALDH1B1, NCR1, ACSM2B, FAM149A, DCLK3, KCTD15, LMTK2, GEMIN8, FRG1, CADM2, ADCYAP1R1, GSE1, HIVEP3,
SSTR2, CBLN2, ZNF334, ISOC1, FGF12, FADD, SACK1D, RBBP8, WWC1, ARHGAP18, PDE6H, SSX4B, GUCY1A2, DLG2, RAD51C, PHACTR1, ARL5B, MSX2, CES1, PITX2, OR10H5, CST7, ADCY8, FOXQ1, AKAP6,
CHAC2, OASL, MAPK8, TAF1L, URAD, DAB2IP, C3, MARCHF1, MVB12B, USP53, NLRP1, OR2Y1, CCT8L2, FRMPD4, TRIM49, PLXDC2, SHISAL1, ADGRA1, SH3BP5L, CHST7, ANKRD22, CAST, ADGRV1, PAPPA2, SLC7A4,
CCM2L, STMN4, FZD5, IZUMO1R, SEC61B, HACE1, EDN3, RAB40A, MAGEA3, TMEM45B, FOXF2, RASSF6, SYCP2, MAGEA2B, NRG1, MCTP1, SLC25A29, TMEM233, AGTR1, SLC25A43, RBFOX3, TRIM49C, PRTN3, NKX6-2, MON1B,
SLC22A9, GRIA4, BNC2, ZFP42, RAB11FIP4, OR10H2, CLSTN2, COL22A1, FOLH1B, CIT, CNTN5, EDEM3, MICALL2, SMAD2, CSN3, SLC22A10, ASIC2, PIP, KIF21B, ZNF507, EGFL7, KLF14, SATB1, SYT1, GPR173,
FAT1, ACP7, PTPRU, LHFPL4, ANO5, INKA2, CBLL1, OCM2, SCNN1B, GALNT17, RPTN, TRIM43, OTOP1, NMBR, MAK, ESR2, GADL1, A1CF, FGF18, KLF8, PITPNM2, CCDC177, AJAP1, SLC17A8, ELAVL2,
SLC17A9, EDIL3, ADARB2, KRTAP4-7, RUNX1T1, TPGS1, IZUMO3, MYB, CBLB, SMIM24, CABP7, NR1H4, ADRA2C, TSHZ2, TMEM117, TANC1, FGF14, SLC35G4, TENT5A, NOL4, FZD8, CLRN3, NKX1-2, COX7B2, CHD5,
CBLN1, BUB1, SCG2, KCNN2, FGG, LAMA3, IGSF21, RNF24, FCRL6, CCDC60, ST6GAL2, SLC25A24, PRODH2, USP17L8, FSTL4, KCNIP4, UTP14A, DAB1, KCNH1, EMC6, DRD1, ZIC2, FOSL1, BUD13, SPATS1,
GRID2, FOXH1, ARAP2, ZIC4, XPA, CES1P1, CEACAM1, SEPHS1, LRATD1, SLC67A2, GMNC, IFNK, PDE4D, GNG12, EEF2KMT, FCRL1, PTPRH, KCNJ6, DNAJC1, PRB1, LHX9, TSLP, KIAA0040, ROBO1, SIX3,
COMMD3, VWA3A, USP17L18, SST, CAMK4, FEZF1, ARFGEF3, FAM163A, ZNF648, PODXL, SSX1, TMEM200C, SCN2A, SMR3A, CSN1S1, OTUD1, KLHL4, NFIB, SCHIP1, FBXO43, CT45A7, PPDPF, TRAPPC9, CD9, PABPC1L2B,
USP17L6P, NR3C2, JAK1, PDE9A, COL9A1, CEACAM6, CT45A9, GGTLC3, ESR1, PPM1H, TEKT4, USP29, FCRL3, ARHGAP40, TWIST1, GABRG1, OR4M2, DNAH12, ST3GAL1, MAGEA9, GOT1, KRTAP4-6, TMED9, DEFB115, CALCA,
GPR39, NPY4R, RTKN2, AUTS2, ANO8, NLRP12, UBIAD1, OPHN1, USP17L29, NEGR1, LILRB1, RNF11, ZFP64, PSG9, USP17L13, SLC8A2, TRIM49D1, PROK2, SIM2, CACNG3, TMEM178B, RAB38, ARHGAP36, LRRK1, TMEM158,
NR3C1, NKX2-6, ITGA9, KCNG1, MPPED2, INTS6L, NIM1K, PRLHR, MATCAP2, LRP1B, NKX2-8, CFAP46, GPR158, SLC6A17, RAB20, CDH11, RASGRF2, ADGRL4, SCGB3A2, ANKRD10, NR2F2, HIF1AN, FCRL2, NLGN4X, RBMXL2,
CAVIN1, ARRDC3, FEM1A, CD109, GABRA4, RORB, YWHAB, KDF1, FOXB1, SPRY2, LCOR, VWC2, HTR1B, PTPRO, EPHX4, FAM20C, OR4M1, SORCS1, GRIN3A, AACS, CTAGE6, OCIAD2, PEPD, IFT27, ISX,
USP17L7, MMD2, FAM156B, GPR149, IGSF3, ATRNL1, KRTAP7-1, AKAP7, DAPL1, MRGPRX2, PTGES3L-AARSD1, FAM47B, PDZD4, TRIM51G, FOLH1, SLC24A3, FAM86B1, IRAK1BP1, NELL1, RAB28, OR4K2, RNF128, DMKN, FERD3L, RERG,
DMBX1, NPSR1, COL20A1, CCZ1, DOCK10, KIAA2013, KCNMA1, UNC5A, USP17L19, PSG6, LMX1A, FAM204A, SLC6A4, TCERG1L, FAM81A, NLGN1, SLC35G6, FAM178B, BBS9, CFAP299, SBK2, USP17L30, GGT2P, TBC1D2, SPTBN1,
IL20RB, BMPR1B, B3GNT3, ACVR1, USP17L10, KRTAP5-7, STK32B, KRTAP17-1, MAGEA9B, SNRPB2, SPOCK1, BCL2L11, OPCML, WAPL, USP17L3, PLS3, SSX4, USP17L28, DPP6, CT45A2, SPRING1, OSBP2, CYP2S1, LRTM2, L3MBTL4,
CCDC9, MIMS2, STAB2, PCDH20, LILRB5, GAP43, ADRA1A, CD302, APCS, CWH43, VAC14, SEMA6B, SHANK2, PRND, RND3, HEBP2, MARK3, KLK14, PRRC1, PPP2R3B, SAYSD1, LARGE1, ITLN2, PRLH, SLC25A36,
RARB, CXCR4, CD40, PDYN, RAG1, KRTAP4-12, ARL6IP6, MITF, TASP1, NALF2, PTGDR, CBFA2T3, RTN4R, ARHGAP10, ADGRB1, TRNP1, CCT6B, CCZ1B, MAGEA6, MEGF10, MTCL1, KAZN, MOCOS, CELF5, SYCE1,
UBE2E2, TAF1, ZDHHC11B, PPFIA1, KSR2, PDSS1, TRHDE, LINGO2, ALPI, MAP2, DUSP4, CSF3R, SPACA7, NWD1, ZNF512, SYT13, HECTD2, CFAP161, SLC25A46, ZNF385B, SSX2, ZNF420, BASP1, PRSS22, NPY5R,
NCKAP5, PIEZO1, MAFB, EMX2, AP3B2, LHX1, SNTB1, PGBD5, MAGEE1, EYA2, DHRS7B, NTM, RLN2, THBS2, ADGRL3, LY86, TMEM33, CEACAM21, NLRP14, TRIM43B, SLC6A11, GABRA1, KRTAP4-11, SLC28A3, IFNGR1,
ARHGEF28, OR4Q3, CPNE4, SPPL2C, LMNTD1, TAB3, SLITRK3, DDX4, SLC6A18, KCNS3, PRDM14, DOCK3, NEUROG2, POC5, CCR5, DOK6, DSC3, TLR4, KIF4B, NFAM1, ABT1, RELN, SFTPA1, DBR1, MPHOSPH6,
TLE5, TNIP2, LMO1, KRT74, IFITM1, LEFTY2, GABRA5, TBX3, OR56A5, TUSC1, ASB9, SOX1, GPC6, CT45A6, FRMD4A, DGKI, XYLT1, USP17L22, KRTAP19-3, CLPTM1L, KCNQ5, OR4C46, IRS4, OR2L5, SERPINA7,
HEPACAM2, PGF, ITGA2, MUC5B, PAX8, FGFRL1, PDGFRA, SLC22A25, TNR, OR10H1, STMND1, TMEM63A, BCL11B, GGT3P, SSPN, DACH1, SLC8A1, MRPS24, RIMS2, KCNJ12, CABP1, FAM78B, SLC24A2, SSX7, TRPC4,
USP17L25, TLL1, SMIM17, IRX3, FBXW4, MEI4, PTBP2, RSPO2, GSG1L, FAM181B, AK4, DTNA, ROBO2, THSD7B, R3HCC1L, FAM53A, RBM47, ARL15, ACHE, PDXK, CTAGE15, ZDHHC1, IRX1, KLC1, CLPSL2,
PSG1, CACNG4, SSX8P, ITGA4, TLE4, PPIC, LSM14B, FOXL1, SCNN1G, PPP2R2C, MFSD1, ALDH8A1, CER1, GPR26, BRF2, CAVIN3, FERMT1, TMEM260, CCDC178, GPR139, CCR3, N4BP3, SECTM1, MAGEA4, CFAP77,
OCM, URB2, LRRC38, HDX, SH3BGRL, AIPL1, TMEM74, BEND5, COL8A1, PSG4, ABAT, KRTAP5-2, GALNT9, CR1L, FOXI2, ATP1B4, TRABD2B, USP17L5, FAM47DP, CSTA, KRT2, ACTL9, TBXT, SLC12A9, FAM131B,
SPATA19, RRAGB, ATP13A4, SNX29, GFRA1, CEP44, RFLNB, ZXDA, FOXD1, PCDH11X, SEZ6, CHSY3, C1QL2, SCGB2A1, ACE2, INSIG2, POU3F4, CDH8, FCGR3B, TCF7L1, PRDM13, NPY1R, FOXN3, STK33, MIA2,
RAG2, PLXNA4, LRFN3, TBX18, EPB41L4B, PTPRG, RAC2, CBLL2, NODAL, ENGASE, SYNJ2, PHACTR3, CLDN23, GABRB3, TRIM64C, DLEU7, SALL3, SYT9, ADGRG6, EOMES, KRTAP19-6, EDA2R, PROKR2, MFNG, KRTAP3-3,
SAMD3, NR5A2, CABS1, LILRA2, ACKR2, RNF150, MAS1, USP17L2, LSR, FCRL5, ARSA, CLEC3B, GABRA2, KCNK1, SPAG16, ZFHX4, WNT2, RASD2, KRTDAP, CYLC1, AVPR1A, ESYT3, OR2L8, CREG2, GLRX3,
KIAA1217, BMP3, TMEM220, ACER2, FAM3B, GFRA2, SHISA2, ADGRE2, NME8, FSHR, RING1, PGPEP1L, GJC3, ATP8B1, WFDC2, MAGEA1, HDAC9, SPTLC1, FAM181A, LAT2, ENPEP, CRLF2, WFS1, MROH5, MCHR1,
AARSD1, ADGRA2, SAMHD1, PDE4B, MS4A4A, SLC6A3, KRTAP4-1, ARHGEF16, RAMP3, TOP1, SEMA5B, PEX2, PFKP, ATG5, CDH13, KRTAP5-10, OCLN, FAM47A, LRRN1, SPINT3, METTL9, GAL, PRB4, ZNF880, UTP25,
VAMP3, MIS18BP1, GLTP, NRN1, CRMP1, SP5, ALOX15B, UTP14C, SHISA9, CRBN, PRH1, RAB11FIP2, ADCY10, UTRN, SPCS3, STK38, KRTAP19-5, ARL14EP, MCOLN3, FMO5, ADGRD1, USP17L24, VEGFC, C1QL3, HK3,
ITPR3, PERP, WSCD2, HTR6, LCE1C, ADGRE1, IGSF1, CSMD3, PRMT9, ARHGAP5, CNBD1, SEMG1, SLC46A3, VDAC2, TPH2, PLXNA2, MOS, AP1M1, NEUROD1, SLC6A15, SMIM30, MAP3K19, GP2, TMEM132E, F5,
RIN2, FAHD1, NKX2-2, POPDC3, POP5, ACOXL, FAM47C, TERF1, ANKFN1, MYH13, UTP18, ONECUT2, SLIT3, GSDMA, PKHD1L1, NTN1, SLC35G5, GRIK3, OR13C9, SV2B, KLHL14, GATA6, SHISA3, GRIP2, CYP4A11,
SPINK14, USP17L4, C1QTNF9, LRMDA, PPP1R3A, SPARCL1, PLK2, CT45A8, TAS2R7, PCDH9, PRRX1, BRINP1, PCP4, SLC7A14, SLC25A10, NXF2B, GRIA3, TMCO5A, ALPP, DLL3, RNF224, CACNG2, GRM7, IL17RD, NPHP4,
TRIM32, PRDM8, MB21D2, PSG7, PLD5, ZFYVE28, TRIM49D2, OR6K3, WDR64, NOX3, DHX35, MT1X, PDCD5, PAX1, FOXA3, PRELP, EBF2, OR1C1, USP17L21, PDCD6IP, RD3, SKAP1, CAMKMT, PTGES, CRTAC1,
SLITRK5, MEX3B, DAD1, AMMECR1, SLC1A1, AFF2, IER2, SNTA1, HMGXB4, CHST8, ZNF385C, DNAJC6, ARX, WNT16, CHRNB4, LYPD8, CELF4, ANGPT4, NFIA, COL12A1, SLC35G3, GRIK2, ASIC4, NRXN3, ZNF296,
CT45A10, ZNF852, ZBTB32, SH3GL2, MRGPRX3, COBL, TMLHE, PDZD8, NATD1, PTP4A1, LPAR1, SLC7A5, MYL10, GRIP1, TIMM21, KCNAB2, BMAL2, CREBBP, RLN1, LCTL, PCDHA5, RFFL, PAX7, CYP24A1, FGF5,
MRPL48, MAGEA11, CDHR1, KLHL25, GHRHR, ACSM5, KRTAP19-1, KIT, EXT1, LBX1, PGR, ECEL1, CNTNAP2, OXR1, TFAP2B, KRT20, STMN2, NMRK2, FOXA1, UMOD, TMEM221, NOVA2, CCT8L1P, CDH22, ERBB4,
DSCAM, MAP3K1, OR6F1, CRCT1, SLC52A3, HHATL, MAGEA8, PRMT6, GABRA3, ASB14, CR2, OR9Q1, METTL18, CNNM1, TTC39C, RFX3, DPPA5, RTL4, FNDC1, TAP2, SLC25A39, ITGB5, DNAL1, GPR6, SRRM4,
SLC35F2, SHH, CNTN4, NMUR2, PTGFR, NEIL3, RASSF10, FBXO5, DUSP5, HSD17B2, FMNL2, ZXDB, RBM19, JCHAIN, ACO1, FAM156A, GGT1, MSRA, GBE1, TMEM132B, ADRA2A, TBC1D30, ADGRB3, PDE5A, CYP4A22,
EIF4E3, ATP8A2, AK4P3, EPHA6, PLAAT3, EREG, SUDS3, KIZ, MAP7, DMRT3, N4BP1, UNCX, SULT2A1, RPA3, MMD, TMEM178A, OR2L3, DRD5, HEY1, MINDY3, NFIX, COL6A1, BRINP3, ZNF878, MAFK,
SLC34A2, OR4F6, OTOR, TENM4, PAX9, MAGEA10, NETO1, MUC16, SLC44A5, ZNF777, RIMBP2, MAP3K7, ELN, LCMT1, SLC26A5, MYO3A, SV2C, ANKRD24, KRTAP29-1, CTAGE1, DCC, SLITRK1, CWC15, MYRIP, KIF4A,
OR5B3, SPIN4, C1QTNF9B, FAM135B, IFI44L, OSR1, NXPH1, AFP, ACSF3, OLIG3, ONECUT1, ARSB, UBE2G1, KLF4, IRX6, NLRP9, ZNF469, GGTLC1, CES5A, GRIN2A, USP17L17, GTF3A, ICE1, CR1, KCNJ3,
FXYD5, PRKG2, CHN2, FBP2, CBLC, SOX6, KCND3, AGTPBP1, ZNF518B, PKIB, FRMD4B, PDLIM1, KHDRBS3, ZDHHC21, SLC4A9, GPAM, LAMC3, IFITM3, FRMD6, BRINP2, COX4I2, TMEM38A, TRIM77, SYN3, KCNE1,
CDH12, GHITM, MGAT5B, CTSF, MALRD1, CRNN, PHF21B, EPCAM, LMO3, SGCD, PTCHD1, DYSF, HTR7, NRIP3, KRT72, LLGL2, LYSMD4, SMARCA1, WFDC5, FCGBP, ETS1, TMEM106B, WARS1, IL7, ZKSCAN7,
IL1RN, HPGD, SEC16B, LOXHD1, UNC13A, PDCD2, PPP3R2, CNTN3, EXOC3L4, SULT4A1, SFTPA2, GATB, PAK5, DAPK1, PSG3, UBE2I, SEMG2, CTAGE8, DMD, GCNT3, LHFPL3, MYLIP, SLC12A2, GNPDA2, CUX1,
ATP5ME, CCDC88C, TRARG1, NPAS3, LAIR1, KBTBD11, CREB5, PTPRR, HASPIN, RSPO3, GRM5, BBS2, UQCRFS1P1, ECE2, HRG, NKAIN1, RNF182, FBXO15, ZNF493, STC2, USP17L1, SNX22, TBC1D8B, FOSB, PRDM2,
GLRB, LAMA2, LHX5, CALCR, ZNF600, KCNJ18, NIBAN1, CATSPERZ, FOXP2, MCM5, DEFB128, USP17L12, GRIN2B, MTRR, IMPG1, TMEM128, JUN, OR7C2, GRIA1, PPL, KCNC2, SBK3, POU5F1, FUT9, USP17L11,
PMEPA1, NBEAL2, POP7, SULF1, FOXE1, UFM1, BARHL2, CYTL1, SLCO4A1, NRP1, RPL29, OR7C1, IQCJ, STK32A, FLRT3, TAC1, LMBRD1, DYNLRB2, LAIR2, TOX2, OBP2B, GABRP, GRID1, SLC9A7, AK5,
SPAG1, DKK4, KCTD3, PNKD, TRIM49B, CTAGE4, OBP2A, MARCHF11, TRIM64B, MYO1E, METTL22, TNFSF18, KRTAP20-2, PCDH17, INTS8, TRPM3, GAS2L3, GDNF, CFAP210, SLC6A5, MAJIN, TMEM200A, PRB2, CA10, SAMD14,
MYLK3, SSX3, FOXK1, DEDD2, APBB1IP, ZNF536, FGF8, NID1, DDX18, HTR1A, TP73, CACNA1A, DPP9, DACT2, LZTS1, ANKS1B, TRPC3, OR2L2, ZNF703, LCE1B, USP17L15, CEACAM7, NXT2, MS4A4E, CNTN6,
GNS, RIC1, WNT7B, CNTN1, SKOR2, AKAIN1, RFX2, ASCL1, GLOD5, SNPH, CHGA, RAD18, PLEKHA7, KCNH5, HAS3, PCDH11Y, FRMD5, MAGEA12, EXOC6B, LMX1B
